# NONHSAG015597

Organism: Homo sapiens
Source: miEAA, NPInter mature

microRNAs (8):
hsa-miR-19b-1-5p, hsa-miR-330-3p, hsa-miR-379-3p, hsa-miR-4458, hsa-miR-4500, hsa-miR-499a-3p, hsa-miR-613, hsa-miR-876-5p
